Organism: Homo sapiens
Source: Orphanet rare diseases and associated genes

Associated genes (1):
- IDS (iduronate 2-sulfatase): disease-causing germline mutation(s)

Disease: Mucopolysaccharidosis type 2, attenuated form
Mucopolysaccharidosis type 2, attenuated form (MPS2att), the less severe form of MPS2, leads to a massive accumulation of glycosaminoglycans and a wide variety of symptoms including distinctive facies, short stature, cardiorespiratory and skeletal findings. It is differentiated from mucopolysaccharidosis type 2, severe form by the absence of cognitive decline.
Identifier: ORPHA:217093
Parent terms: is a Mucopolysaccharidosis type 2
